GO term: mesodermal cell differentiation
Species: Caenorhabditis elegans
Database: Gene Ontology annotations
Description: The process in which a relatively unspecialized cell acquires the specialized features of a mesoderm cell.
Identifier: GO:0048333
Synonyms: mesoderm cell differentiation
Parent terms: is a cell differentiation; part of mesoderm formation
Child terms with annotated genes: mesodermal cell fate commitment (14)
Aspect: biological process
Evidence codes: IMP mutant phenotype

Genes annotated directly (1):
- sem-4 (Spalt-like protein sem-4): involved in, IMP PMID:12835398; IMP PMID:8756352

Further genes annotated to more specific terms (14):
ceh-20 ceh-34 ceh-51 drag-1 end-3 eya-1 fozi-1 hlh-8 let-381 pop-1 sem-2 sys-1 tbx-35 unc-62
